# hypermethioninemia due to adenosine kinase deficiency

Organism: Xenopus laevis
Source: Alliance of Genome Resources disease annotations
Evidence codes: IEA electronic annotation

A hypermethioninemia characterized by autosomal recessive inheritance of developmental delay, early-onset seizures, mild dysmorphic features, and characteristic biochemical anomalies, including persistent hypermethioninemia that has material basis in homozygous mutation in the ADK gene on chromosome 10q22.

Associated genes (1):
- adk.S (adenosine kinase S homeolog): implicated via orthology, IEA based on ADK (Hsa)

Identifier: DOID:0111038
Synonyms: ADENOSINE KINASE DEFICIENCY; ADK hypermethioninemia; ADK-related condition; autosomal recessive mental retardation 8; hypermethioninemia encephalopathy due to adenosine kinase deficiency; hypermethioninemia encephalopathy due to ADK deficiency
Parent terms: is a hypermethioninemia; is a intellectual disability; is a visual epilepsy; is a Developmental Disabilities
